Organism: Caenorhabditis elegans
Source: WormEnrichr library GO Biological Process 2018
Set type: genes annotated to a Gene Ontology biological process

Genes (37):
B0252.1, cam-1, daf-2, dcn-1, egl-15, F09A5.2, F09G2.1, F11E6.8, F59F5.3, flor-1, kin-15, kin-16, kin-23, kin-30, kin-36, kin-9, let-23, lin-18, mac-1, old-1, old-2, R09D1.12, R09D1.13, rde-8, rnp-8,
scd-2, shc-1, svh-2, ubc-18, vab-1, vacl-14, ver-1, ver-3, ver-4, W03A5.1, W04G5.10, Y50D4B.6

Gene list: positive regulation of transferase activity (GO:0051347)
